Organism: Homo sapiens
Source: Enrichr library CellMarker Augmented 2021
Set type: marker genes of a cell type
Resource: http://biocc.hrbmu.edu.cn/CellMarker/

Genes (100):
AIF1 ALOX5AP AOAH APBB1IP ARHGAP15 ARHGAP25 ARHGAP30 ARHGAP9 BIN2 C11orf21 C16orf54 C1orf162 CCL4 CCR2 CCR5 CD2 CD244 CD300A CD37 CD3E CD4 CD48 CD52 CD53 CD84
CD86 CEACAM21 CERKL CTSS CYTH4 CYTIP DOCK2 DOK2 EVI2A EVI2B FGR FLI1 GBP5 GIMAP1 GIMAP4 GIMAP5 GIMAP6 GIMAP7 GMFG GPR183 GPR65 GVINP1 HAVCR2 HCLS1 HCST
ICOS IKZF1 IL10RA IL12RB1 IL16 IL2RA IL2RG ITGA4 ITGAL ITGB2 JAML LAIR1 LAPTM5 LCP2 LILRB2 LSP1 LST1 MYO1F MYO1G NCF4 NCKAP1L NKG7 P2RY10 P2RY8 PARVG
PIK3CG PIK3R5 PLEK PSTPIP1 PTPN22 PTPN7 PTPRC RASAL3 RCSD1 RNASE6 SAMSN1 SASH3 SELPLG SLA SLAMF1 SLAMF6 SNX20 TAGAP TIPE2 TNFRSF1B TNFSF8 TRAC TRAF3IP3 TYROBP WAS

Gene list: Effector Regulatory T (Treg) cell:Peripheral Blood
